RBFOX2 (Homo sapiens): relations recorded in MSigDB transcription factor motif sets

RBFOX2 has its expression controlled by ETS2; GATA1; HLF; HNF4A; LEF1; MAZ; NF1; NFIL3; PBX1; POU1F1; POU6F1; REPIN1; SOX5; SOX9; SREBF1; SRY; STAT5B; VSX1; ZEB1; ZHX2.